# Anterior hypothalamic nucleus, anterior part

Organism: Mus musculus
Source: Enrichr library Allen Brain Atlas
Set type: genes expressed above or below the brain average in a brain structure
Resource: http://www.brain-map.org/

Up-regulated or higher (301):
Zfp346, Esyt3, Adgrg1, Mmp11, Rxfp3, Ube3a, Slc37a1, Nt5dc1, Hsd3b7, Smpd2, Chrm5, Gal, C15ORF26, Slc5a2, Mttp, Hap1, Pak1ip1, Mlc1, Vps13c, REG1B, Tlr9, Ccnj, Slamf1, Akr1b10, Mettl22,
Golga5, Hnf4a, Lrrc45, Rnase13, Ildr1, Rpl3l, Gsta3, Tyrp1, Htr3b, Tars1, Prpsap1, Cinp, Nts, Mknk1, C2ORF47, Rab27a, Ripply3, Hsd17b13, Tmem190, Plscr1, Cnn2, Or4k5, Cish, Oxt, Itgb6,
UGT2B10, Wbp1, Itih3, Hycc1, C17ORF58, Ncr1, Gnai2, Dcxr, Sell, Hal, Cybb, Atg10, Ikzf1, Ddx39b, Awat2, Rtl3, Cep295nl, FAM127C, Crem, Vax1, Hook3, Canx, Krt8, Klf4, Sult1b1,
Cul7, Plac8, Faim2, Sigirr, Stmn3, Crabp1, Daam1, Ttc24, Kmt5c, Nlrp5, KIAA1024L, Rbbp8, Tmem161b, Stag3, Tfcp2, Tmem128, Spint1, Nr4a2, Prrc2b, Cdkn2c, Slc67a1, Get1, Esr1, Shq1, Ddx19b,
Adamts1, Erp29, Entpd1, Fezf1, Cd8b1, Hnrnpd, Tmem89, Clu, Igbp1, Ndrg2, Nol3, Kiss1r, Cyp1a1, Klhl15, Pcdh8, Tubal3, Dnajb4, Galnt1, Panx3, Lin28b, Cdk5rap3, Tbc1d10c, Ssbp4, Bcl2l10, Tmprss11a,
Col9a2, Chaf1a, Rd3, Usp11, Cd86, Alppl2, Rps21, Sod3, Mgam, Mpo, Nlrx1, Adamts18, Pcsk1n, Masp2, Tril, Cdc7, Meig1, Ccdc39, Cln3, Gtf2h1, Apln, Smtnl2, Prpsap2, Brd8, SULT1C3,
Igf2bp1, Pcdhgc3, KIAA0895, Map3k15, SLC22A24, Zbtb5, Tmem106c, Qrfp, Exoc3l2, ZNF267, Faim, Daxx, Smad9, Itgb1bp1, Tmem234, Sass6, Pmch, Ngb, Odad4, Pomc, Gpr85, Efna2, Ulk3, Peg10, Gnb3,
Kprp, Arl6, Hes7, Alpk3, Bbc3, Vps11, Gnas, P3h3, Tead2, Arl5b, Gtf3c5, Itih1, Cyp26a1, Erg, Hand1, Apba3, Tmprss11d, Adcyap1, Arhgap27, Ctxn2, Fbxo10, Atoh1, ZNF362, Hemgn, Jmjd8,
Gabrp, Glod5, Cct6b, Derl3, Slc5a11, Cav1, Ap4m1, Il27ra, Uck2, Mylk, Itga10, C9ORF152, Etfa, Avp, Smtn, Immp2l, Dppa4, Amigo2, Mmrn1, Nat8, Gemin5, Drc10, Blcap, Frmpd2, Gpr50,
Dhcr7, Map3k11, Hoxb8, G6pc1, Prg3, C5ORF42, Efhd1, Mrps23, Kcne4, Fkbp6, Poldip3, Morn1, Foxb1, Spink8, Ssh3, Gtf2h2, Bysl, Arr3, Top3a, Hoxa10, Rin2, Gpr149, Trh, Kazn, Nipal4,
Spink5, Nr5a1, SERPINA1, Rpf2, Cbln1, Rad51, Cnot10, Pnma8b, Lair1, Pkd1l1, Aga, Mlana, Adam28, Ltf, Dera, Ttll12, Retn, Otp, Arhgap36, Magel2, Zscan10, Colec11, Gabrq, Ccn4, Ints9,
Rev3l, Foxl1, Kcnv2, Ndn, Igfbpl1, Tex22, Txndc5, Atp13a4, N4bp2l1, Arl10, Slc38a10, Thsd1, C9ORF171, Mogat2, Eps8l1, Arg1, Mpzl2, Neu3, Tac2, Calcr, Mesd, Dync2h1, Pak3, Slc16a10, Rbbp6,
Rhbdd2

Down-regulated or lower (300):
Acer2, Ackr5, Acot4, Acox3, Acvr1, Afap1, Anapc11, Ankrd34c, Apol8, Arhgap10, Arhgef19, Arhgef37, Arl6ip4, Asap1, Atg12, Atp13a1, Atp2c1, Atp5mg, Atp6v1g1, Atxn3, Bace1, Bag5, Bcl2l15, Bcor, Bdp1,
Bicd1, Bnip1, Btbd1, Btbd2, Bud13, C11ORF87, C17ORF50, C18ORF32, C19ORF10, C1ORF116, C1ORF131, C3ORF33, C4ORF19, C6ORF47, Cacng7, Ccdc126, Ccdc43, Ccdc66, Ccdc85b, Ccdc91, Cd55, Cdc42bpb, Cdv3, Cldn14, Clec4d,
Clic3, Cog6, Col5a1, Commd9, Coq3, Coq8a, Cpeb3, Crybb2, Ctnna2, Cybrd1, Cyp2s1, Ddx18, Dexi, Dhx29, Dixdc1, Dmgdh, Dnaaf10, Dph1, Dstyk, Dusp12, Eaf1, Eef1akmt1, Ehbp1, Ehd3, Eif2a,
EIF2S3, Eif4b, Elovl2, Eno1, Eny2, Epha8, Evi5, Exoc3l, F7, Fam8a1, Fbxl15, Fbxw7, Fgd3, Fgf21, Fgfbp3, Fiz1, Flvcr1, Fsd1l, Fut2, Fut9, Fxyd3, Glt1d1, Glt8d2, Gnal, Gnb5,
Gpkow, Gpr151, Gpr155, Gpr158, Gramd2a, Gtf2h5, Hdac9, Hectd3, Hexa, Hilpda, Hsd17b1, Htr2b, Igf1r, Ikbkg, Ints6l, Ipo11, Irag2, Irak4, Itga5, Jmjd6, Kcnj11, Kcnma1, Kdm3b, KIAA0586, KIAA0825,
KIAA1522, Kif3c, Kpna2, Krt76, Kyat3, Lama5, Larp6, Lats2, Lgi2, Lipe, Lman2, LOC101928220, Lrguk, Lsm14b, Lta, Ltb, Map1lc3a, Mapk13, Mapk14, Mark1, Mbd1, Mccc1, Mcts1, Med24, Mex3c,
Mgat5, Mllt6, Mlx, Mlxip, Mmp10, Mob4, Mre11a, Mrps18a, Myo1e, Myog, Napg, Ncapd3, Ndc80, Ndp, Nfic, Nhlrc1, Nit1, Nop53, Notch1, Nploc4, Npnt, Nrk, Nt5c1a, Nudt12, Nudt19,
Nudt22, Otop2, Otop3, Pacrg, Paip1, Paqr9, Pccb, Pcyt1a, Pdcd10, Pdrg1, Pds5a, Pdss2, Pgap6, Pgs1, Pitrm1, Plpbp, Poldip2, Polg, Ppil4, Ppp1r3a, Ppp1r3d, Ppp3cc, Pram1, Prdm2, Preb,
Prkag1, Prrt3, Prss36, Psmb2, Psmc1, Ptcd3, Ptpre, Purg, Pygo2, Rab11fip5, Rab3ip, Rabep1, Rabgap1, Rapgef2, Rapgef5, Rasgef1c, Rgs7bp, Rhobtb1, Rhou, Rigi, Rnf166, Sag, Rpia, Rps6ka3, Rras,
Rwdd1, Scube2, Sec23a, Septin5, Serf2, Sf3b4, Sgms2, Sgpl1, Sh3pxd2a, Dda1, Slc25a47, Slc35c1, SLC35E2B, Slc6a8, Smc1a, Smc2, Smg6, Snx17, Soat1, Acat2, Socs2, Sstr3, Star, Stbd1, Stk39,
Sun2, Supt7l, Syt7, Taf1b, Tank, Tbx20, Tceal5, Tfip11, Tg, Timm10, Tlk1, Tmbim4, TMEM110-MUSTN1, Tmem216, Tmem69, Tpd52l1, Trak1, Trim23, Trim33, Trp53inp2, Ttc39b, Ttc9, Ubap1, Ube2g1, Ube2q1,
Ubxn8, Ufd1, Upk1a, Vav2, Vax2, Vma12, Blm, Wars1, Wasf3, Wdr17, Wdtc1, Wls, Wrn, Wtap, Xpo4, Xtbd1, Ypel4, Ythdf1, Zbtb41, Zc3h7b, Zdhhc16, Zfp212, Zfp62, Zkscan3, ZNF266
